Organism: Xenopus tropicalis
Source: Alliance of Genome Resources disease annotations
Evidence codes: IEA electronic annotation

Associated genes (53):
- ercc2 (excision repair cross-complementation group 2): marker via orthology, IEA based on ERCC2 (Hsa)
- dop1a (DOP1 leucine zipper like protein A): implicated via orthology, IEA based on pad-1 (Cel)
- rplp0 (ribosomal protein, large, P0): marker via orthology, IEA based on Rplp0 (Rno)
- dyrk2 (dual specificity tyrosine phosphorylation regulated kinase 2): implicated via orthology, IEA based on mbk-2 (Cel)
- gart (phosphoribosylglycinamide formyltransferase, phosphoribosylglycinamide synthetase, phosphoribosylaminoimidazole synthetase): marker via orthology, IEA based on GART (Hsa)
- sod1 (superoxide dismutase 1): implicated via orthology, IEA based on SOD1 (Hsa)
- pknox2 (PBX/knotted 1 homeobox 2): implicated via orthology, IEA based on CUP9 (Sce)
- dyrk1a (dual specificity tyrosine-(Y)-phosphorylation regulated kinase 1A): marker via orthology, IEA based on DYRK1A (Hsa) | implicated via orthology, IEA based on DYRK1A (Hsa), Dyrk1a (Mmu), Dyrk1a (Rno), mbk-1 (Cel), mnb (
- arpc4 (actin related protein 2/3 complex subunit 4): marker via orthology, IEA based on ARPC4 (Hsa)
- dscam: implicated via orthology, IEA based on Dscam1 (Dme)
- dbn1 (drebrin 1): marker via orthology, IEA based on DBN1 (Hsa)
- LOC100497157 (tubulin alpha-1A chain): marker via orthology, IEA based on TUBA1A (Hsa)
- mthfr (methylenetetrahydrofolate reductase (NAD(P)H)): implicated via orthology, IEA based on MTHFR (Hsa)
- dscaml1: implicated via orthology, IEA based on Dscam1 (Dme)
- fabp3 (fatty acid binding protein 3): marker via orthology, IEA based on FABP3 (Hsa)
- reln (reelin): marker via orthology, IEA based on RELN (Hsa)
- fmr1 (fragile X messenger ribonucleoprotein 1): implicated via orthology, IEA based on Fmr1 (Dme)
- dyrk1a.2 (dual-specificity tyrosine-(Y)-phosphorylation regulated kinase 1A, gene 2): implicated via orthology, IEA based on mbk-1 (Cel), mnb (Dme)
- srsf4 (serine/arginine-rich splicing factor 4): marker via orthology, IEA based on SRSF4 (Hsa)
- itsn2 (intersectin 2): implicated via orthology, IEA based on Dap160 (Dme)
- hspd1 (heat shock protein family D (Hsp60) member 1): marker via orthology, IEA based on HSPD1 (Hsa)
- tuba1cl (tubulin alpha 1c like gene 1): marker via orthology, IEA based on TUBA1A (Hsa)
- fxr1 (FMR1 autosomal homolog 1): implicated via orthology, IEA based on Fmr1 (Dme)
- rcan2 (regulator of calcineurin 2): implicated via orthology, IEA based on rcan-1 (Cel), sra (Dme)
- pcnt (pericentrin): marker via orthology, IEA based on PCNT (Hsa)
- dyrk3 (dual specificity tyrosine-(Y)-phosphorylation regulated kinase 3): implicated via orthology, IEA based on mbk-2 (Cel)
- cbs (cystathionine-beta-synthase): implicated via orthology, IEA based on CYS4 (Sce)
- frx1l (FMR1 autosomal homolog 1): implicated via orthology, IEA based on Fmr1 (Dme)
- pofut2 (protein O-fucosyltransferase 2): implicated via orthology, IEA based on pad-2 (Cel)
- neo1 (neogenin 1): implicated via orthology, IEA based on fra (Dme)
- napb (NSF attachment protein beta): marker via orthology, IEA based on NAPB (Hsa)
- synj2 (synaptojanin 2): implicated via orthology, IEA based on Synj (Dme), unc-26 (Cel)
- timp1 (TIMP metallopeptidase inhibitor 1): marker via orthology, IEA based on TIMP1 (Hsa)
- mmp9.2 (matrix metallopeptidase 9 gene 2): implicated via orthology, IEA based on MMP9 (Hsa)
- ercc3 (excision repair cross-complementation group 3): marker via orthology, IEA based on ERCC3 (Hsa)
- meis3 (Meis homeobox 3): implicated via orthology, IEA based on CUP9 (Sce)
- actr1a (ARP1 actin related protein 1 homolog A): marker via orthology, IEA based on ACTR1A (Hsa)
- mthfd1 (methylenetetrahydrofolate dehydrogenase (NADP+ dependent) 1, methenyltetrahydrofolate cyclohydrolase, formyltetrahydrofolate synthetase): marker via orthology, IEA based on MTHFD1 (Hsa) | implicated via orthology, IEA based on MTHFD1 (Hsa)
- gdi2 (GDP dissociation inhibitor 2): marker via orthology, IEA based on GDI2 (Hsa)
- dcc (DCC netrin 1 receptor): implicated via orthology, IEA based on fra (Dme)
- snap25 (synaptosome associated protein 25kDa): implicated via orthology, IEA based on SNAP25 (Hsa)
- pknox1 (PBX/knotted 1 homeobox 1): implicated via orthology, IEA based on CUP9 (Sce)
- itsn1 (intersectin 1): implicated via orthology, IEA based on Dap160 (Dme)
- meis1 (Meis homeobox 1): implicated via orthology, IEA based on CUP9 (Sce)
- bnip1 (BCL2/adenovirus E1B 19kDa interacting protein 1): marker via orthology, IEA based on BNIP1 (Hsa)
- synj1 (synaptojanin 1): implicated via orthology, IEA based on Synj (Dme), unc-26 (Cel)
- tuba1cl.3 (tubulin alpha 1c like, gene 3): marker via orthology, IEA based on TUBA1A (Hsa)
- rcan1 (regulator of calcineurin 1): implicated via orthology, IEA based on RCAN1 (Hsa), rcan-1 (Cel), sra (Dme)
- ctss (cathepsin S): marker via orthology, IEA based on CTSS (Hsa)
- brip1 (BRCA1 interacting DNA helicase 1): marker via orthology, IEA based on BRIP1 (Hsa)
- meis2 (Meis homeobox 2): implicated via orthology, IEA based on CUP9 (Sce)
- LOC100485140 (trifunctional purine biosynthetic protein adenosine-3): marker via orthology, IEA based on GART (Hsa)
- hnmt (histamine N-methyltransferase): marker via orthology, IEA based on HNMT (Hsa)

Further genes annotated to more specific terms (1):
gata1

Disease: Down syndrome
A chromosomal duplication syndrome that is characterized by flat-looking facial features and weak muscle tone (hypotonia) in infancy and is caused by trisomy of all or a critical portion of chromosome 21 and is associated with intellectual disability.
Identifier: DOID:14250
Synonyms: 47,XX,+21; 47,XY,+21; complete trisomy 21 syndrome; Down's syndrome; Down's syndrome - trisomy 21; Downs syndrome
Parent terms: is a intellectual disability; is a Trisomy; is a Multiple Abnormalities
Child terms with annotated genes: transient myeloproliferative syndrome (1); myeloid leukemia associated with Down Syndrome (1)
